Gene set: Stereotypic Behavior MP:0001408
Species: Mus musculus
Database: Enrichr library MGI Mammalian Phenotype Level 4 2024
Set type: genes associated with a phenotype
Resource: http://www.informatics.jax.org/

Genes (21):
- Dao (D-amino acid oxidase)
- Atp2b2 (ATPase, Ca++ transporting, plasma membrane 2)
- Brinp1 (bone morphogenic protein/retinoic acid inducible neural specific 1)
- Cacng2 (calcium channel, voltage-dependent, gamma subunit 2)
- Cdh23 (cadherin related 23 (otocadherin))
- Clcn3 (chloride channel, voltage-sensitive 3)
- Cyba (cytochrome b-245, alpha polypeptide)
- Dst (dystonin)
- Grid2 (glutamate receptor, ionotropic, delta 2)
- Grin1 (glutamate receptor, ionotropic, NMDA1 (zeta 1))
- Kcne1 (potassium voltage-gated channel, Isk-related subfamily, member 1)
- Kcnq1 (potassium voltage-gated channel, subfamily Q, member 1)
- Mcoln3 (mucolipin 3)
- Mecp2 (methyl CpG binding protein 2)
- Myo6 (myosin VI)
- Myo7a (myosin VIIA)
- Nlgn3 (neuroligin 3)
- Npas3 (neuronal PAS domain protein 3)
- Slc18a2 (solute carrier family 18 (vesicular monoamine), member 2)
- Slc30a4 (solute carrier family 30 (zinc transporter), member 4)
- Ush1c (USH1 protein network component harmonin)
